Gene list: sort1
Species: Homo sapiens
Database: Harmonizome dataset GeneRIF Biological Term Annotations
Description: sortilin 1. This gene encodes a protein that is a multi-ligand type-1 receptor with similarity to the yeast carboxypeptidase Y sorting receptor Vps10 protein. The encoded protein, a trans-Golgi network (TGN) transmembrane protein, binds a number of unrelated ligands that participate in a wide range of cellular processes; however, it lacks the typical features of a signalling receptor. In the TGN, furin mediates the activation of the mature binding form. The encoded protein consists of a large luminal domain, a single transmembrane segment and short C-terminal cytoplasmic tail. The luminal domain contains a cysteine-rich region similar to two corresponding segments in the yeast Vps10p; the cytoplasmic tail is similar to the corresponding segment of the cation-independent mannose 6-phosphate receptor and the tail also interacts with the VHS domains of GGA (Golgi-associated, gamma-adaptin homologous, ARF-interacting) proteins. [provided by RefSeq, Jul 2008] (NCBI Entrez Gene Database, 6272)
Set type: biological term
Association: gene-biological term associations from literature-supported statements describing functions of genes
Measurement: association by literature curation

Genes (4):
GALNT2, GRN, TRIB1, SORT1
